Organism: Xenopus tropicalis
Source: Alliance of Genome Resources disease annotations
Evidence codes: IEA electronic annotation

Associated genes (1):
- pros1 (protein S): implicated via orthology, IEA based on PROS1 (Hsa)

Disease: autosomal recessive thrombophilia due to protein S deficiency
A protein S deficiency characterized by thrombosis and secondary hemorrhage usually beginning in early infancy that has material basis in homozygous or compound heterozygous mutation in the PROS1 gene on chromosome 3q11.1.
Identifier: DOID:0111905
Synonyms: autosomal recessive thrombophilia due to congenital protein S deficiency; Hereditary Thrombophilia, due to Protein S Deficiency, Autosomal Recessive; severe hereditary thrombophilia due to congenital protein S deficiency; THPH6
Parent terms: is a autosomal recessive disease; is a protein S deficiency
